Gene list: INSL5
Species: Homo sapiens
Database: Enrichr library BioPlex 2017
Set type: proteins that physically interact with the named protein or belong to its complex
Resource: http://bioplex.hms.harvard.edu/

Genes (52):
- AMZ2 (archaelysin family metallopeptidase 2)
- EOGT (EGF domain specific O-linked N-acetylglucosamine transferase)
- UBR4 (ubiquitin protein ligase E3 component n-recognin 4)
- ITGAV (integrin subunit alpha V)
- COL14A1 (collagen type XIV alpha 1 chain)
- ANKRD46 (ankyrin repeat domain 46)
- ADAM9 (ADAM metallopeptidase domain 9)
- COL6A2 (collagen type VI alpha 2 chain)
- COL6A1 (collagen type VI alpha 1 chain)
- CEMIP2 (cell migration inducing hyaluronidase 2)
- ADAM17 (ADAM metallopeptidase domain 17)
- ITGB5 (integrin subunit beta 5)
- CNTNAP3 (contactin associated protein family member 3)
- SULF1 (sulfatase 1)
- UBR1 (ubiquitin protein ligase E3 component n-recognin 1)
- NAGLU (N-acetyl-alpha-glucosaminidase)
- MICA (MHC class I polypeptide-related sequence A)
- PCSK5 (proprotein convertase subtilisin/kexin type 5)
- UBR2 (ubiquitin protein ligase E3 component n-recognin 2)
- CTSF (cathepsin F)
- SQSTM1 (sequestosome 1)
- LOXL2 (lysyl oxidase like 2)
- ARSA (arylsulfatase A)
- TXNDC16 (thioredoxin domain containing 16)
- TUBB3 (tubulin beta 3 class III)
- INSR (insulin receptor)
- ARSK (arylsulfatase family member K)
- INTS14 (integrator complex subunit 14)
- CHST10 (carbohydrate sulfotransferase 10)
- GALNS (galactosamine (N-acetyl)-6-sulfatase)
- AMIGO1 (adhesion molecule with Ig like domain 1)
- LAMA5 (laminin subunit alpha 5)
- TUBA1A (tubulin alpha 1a)
- TUBA4A (tubulin alpha 4a)
- PXDN (peroxidasin)
- CACNA2D2 (calcium voltage-gated channel auxiliary subunit alpha2delta 2)
- COCH (cochlin)
- SMPD1 (sphingomyelin phosphodiesterase 1)
- SEMA6A (semaphorin 6A)
- B4GALNT4 (beta-1,4-N-acetyl-galactosaminyltransferase 4)
- LAMB2 (laminin subunit beta 2)
- SUSD1 (sushi domain containing 1)
- PLXDC2 (plexin domain containing 2)
- ARSB (arylsulfatase B)
- MOXD1 (monooxygenase DBH like 1)
- CERCAM (cerebral endothelial cell adhesion molecule)
- P3H3 (prolyl 3-hydroxylase 3)
- CA11 (carbonic anhydrase 11 (inactive))
- HS6ST1 (heparan sulfate 6-O-sulfotransferase 1)
- CNTNAP1 (contactin associated protein 1)
- POFUT4 (protein O-fucosyltransferase 4)
- PLXNA2 (plexin A2)
